CTD Gene-Chemical Interactions
Organism: Homo sapiens
Source: Harmonizome
Chemical-gene interactions curated from literature

3,5-di-tert-butylchalcone 4'-carboxylic acid: CD1A, CD36, CD80, CD86
tris(2-butoxyethyl) phosphate: BCHE, GGT1, NR1I2, PGR, PPARG
  A trialkyl phosphate in which the alkyl group specified is 2-butoxyethyl. (Chemical Entities of Biological Interest Ontology, CHEBI_35038)
N-((2,2-dimethyl-2,3-dihydrobenzofuran-7-yloxy)ethyl)-3-(cyclopent-1-enyl)benzylamine: DRD2, HTR1A
apo-14'-carotenoic acid: E2F1, RB1
Hydroxamic Acids: ALB, ALOX5, HDAC2, TNF, TP53
  A compound, RkE(=O)lNHOH, derived from an oxoacid RkE(=O)l(OH) (l =/= 0) by replacing -OH with -NHOH, and derivatives thereof. Specific examples of hydroxamic acids are preferably named as N-hydroxy amides. (Chemical Entities of Biological Interest Ontology, CHEBI_24650)
N-methyl-N-(6-methoxy-1-phenyl-1,2,3,4-tetrahydronaphthalen-2-ylmethyl)aminomethylcarboxylic acid: SLC6A9
bicinchoninic acid: ATP7B
N-(4-(1-benzoylpiperidin-4-yl)butyl)-3-(pyridin-3-yl)acrylamide: NAMPT, NAPRT
N6-(((4-(4-(acetylamino)benzyl)phenyl)amino)carbonyl)lysine: ALB
Melanocyte-Stimulating Hormones: PLD1
boric acid: ARG1, PCNA, TNF
  A member of the boric acids that has formula BH3O3. (Chemical Entities of Biological Interest Ontology, CHEBI_33118)
Central Nervous System Agents: ABCB1
  A class of drugs producing both physiological and psychological effects through a variety of mechanisms involving the central nervous system. (Chemical Entities of Biological Interest Ontology, CHEBI_35470)
delta-1-piperidine-6-carboxylic acid: PIPOX
conotoxin alpha-RgIA, Conus regius: CHRNA10, CHRNA9, GABBR1
13-oxo-9,11-octadecadienoic acid: GSTA1, GSTA4
sodium phosphate: PPA1
ethyl cinnamate: ESR1, ESR2
  A cinnamate ester that has formula C11H12O2. (Chemical Entities of Biological Interest Ontology, CHEBI_4895)
Lanosterol: CYP27A1, EPHX1, EPHX2
  A tetracyclic triterpenoid that is lanosta-8,24-diene substituted by a beta-hydroxy group at position 3. It is the compound from which all steroids are derived. (Chemical Entities of Biological Interest Ontology, CHEBI_16521)
RNA Cap Analogs: DCP2, EIF4E
5-methoxy-1,2-dimethyl-3-((4-nitrophenoxy)methyl)indole-4,7-dione: EGFR, NQO1
2,6-diaminohexanoic acid (4-(5-fluorobenzothiazol-2-yl)-2-methylphenyl)amide: IFNG, IL1B, IL4, IL5, TNF
7 alpha-hydroxy-4-cholesten-3-one: AKR1D1
flavone acetic acid: XIAP
cinnamyl alcohol: CXCL2, SLC2A1
  A primary alcohol comprising an allyl core with a hydroxy substituent at the 1-position and a phenyl substituent at the 3-position (geometry of the C=C bond unspecified). (Chemical Entities of Biological Interest Ontology, CHEBI_17177)
Acyl Coenzyme A: HSD11B1, PECR
11,12-dihydroxyeicosatrienoic acid: EPHX2
lopinavir-ritonavir drug combination: APOA1, APOB, APOC3
carbamic acid: SLC14A1
  A one-carbon compound that is ammonia in which one of the hydrogens is replaced by a carboxy group. Although carbamic acid derivatives are common, carbamic acid itself has never been synthesised. (Chemical Entities of Biological Interest Ontology, CHEBI_28616)
enkephalin-Leu, Ala(2)-melphalan methyl ester-: ABCB1, ABCC2
Potassium, Dietary: KLK1, SRC
